Organism: Rattus norvegicus
Source: Gene Ontology annotations
Aspect: biological process
Evidence codes: ISO sequence orthology

Genes annotated directly (1):
- Trex1 (three prime repair exonuclease 1): acts upstream of or within, ISO

GO term: immune response in brain or nervous system
An immune response taking place in the brain or nervous system.
Identifier: GO:0002383
Parent terms: is a organ or tissue specific immune response
